# response to glucose (GO:0009749)

Organism: Saccharomyces cerevisiae
Source: YeastEnrichr library GO Biological Process 2018
Set type: genes annotated to a Gene Ontology biological process

Genes (9):
SKS1, GPR1, ROD1, YCK1, YCK2, SNF3, GSY2, RGT2, GSY1
